GO term: ATAC complex
Species: Drosophila melanogaster
Database: Gene Ontology annotations
Description: A chromatin remodeling complex that regulates transcription via acetylation primarily of nucleosomal histones H3 and possibly H4. Shares the histone acetylation (HAT) module of GCN5/PCAF-ADA2-ADA3-SGF29 (or orthologs) with the related SAGA complex (GO:0000124). Contains HAT subunits GCN5 or PCAF in a mutually exclusive manner. In addition to the HAT module contains DR1/NC2B, KAT14, MBIP, WDR5, YEATS2 and ZZZ3 or orthologs. Also regulates the activity of non-histone targets and orchestrates mitotic progression by regulating Cyclin A degradation through acetylation.
Identifier: GO:0140672
Synonyms: Ada two A containing complex; Ada Two-A containing complex; Ada-Two-A-containing complex; ADA2A-containing complex; G-ATAC complex; KAT2A-containing ATAC complex
Parent terms: is a SAGA-type complex
Aspect: cellular component
Evidence codes: IBA biological aspect of ancestor; IDA direct assay; IEA electronic annotation; IPI physical interaction

Genes annotated directly (13):
- Ada2a (transcriptional Adaptor 2a): part of, IDA PMID:12697829; IDA PMID:16428443; IDA PMID:22345504; IPI PMID:22426530; 1 more
- Ada3 (transcriptional Adaptor 3): part of, IDA PMID:16428443; IDA PMID:22345504; IPI PMID:22426530
- Atac1 (Ada2a-containing complex component 1): part of, IDA PMID:16428443; IDA PMID:22345504; IPI PMID:22426530
- Atac2 (Ada2a-containing complex component 2): part of, IPI with Ada2a PMID:18327268; IDA PMID:22345504; IPI PMID:22426530
- Atac3 (Ada2a-containing complex component 3): part of, IPI with Ada2a PMID:18327268; IDA PMID:22345504; IPI PMID:22426530
- Chrac-14 (Chromatin accessibility complex 14kD protein): part of, IPI with Ada2a PMID:18327268; IDA PMID:22345504; IPI PMID:22426530
- D12 (D12): part of, IPI with Ada2a PMID:18327268; IDA PMID:22345504; IPI PMID:22426530; IBA
- Gcn5 (Gcn5 acetyltransferase): part of, IDA PMID:16428443; IDA PMID:22345504; IPI PMID:22426530; IBA
- Hcf (Host cell factor): part of, IDA PMID:16428443; IDA PMID:22345504; IPI PMID:22426530
- Mocs2B (Molybdenum cofactor synthesis 2B): part of, IPI with Ada2a PMID:18327268; IDA PMID:22345504; IPI PMID:22426530
- NC2beta (Negative Cofactor 2beta): part of, IPI with Ada2a PMID:18327268; IDA PMID:22345504; IPI PMID:22426530
- Sgf29 (SAGA-associated factor 29kDa): part of, IPI with Ada2a PMID:18327268; IDA PMID:22345504; IPI PMID:22426530
- wds (will die slowly): part of, IPI with Ada2a PMID:18327268; IDA PMID:22345504; IPI PMID:22426530
